GOBP_CGMP_CATABOLIC_PROCESS
Homo sapiens, MSigDB 2026.2.Hs, GO biological process

cGMP catabolic process

Exact source: GO:0046069

Members (6):
GNAT1, PDE10A, PDE1A, PDE2A, PDE5A, PDE9A
